Organism: Homo sapiens
Source: Harmonizome dataset DisGeNET Gene-Disease Associations
Set type: disease
Association: gene-disease associations curated from genetic association studies
Measurement: genetic association by data aggregation from genome-wide association and other genetic association studies

Genes (18):
- ACTN2 (actinin alpha 2)
- CACNA1C (calcium voltage-gated channel subunit alpha1 C)
- CALM1 (calmodulin 1)
- CALM2 (calmodulin 2)
- CALM3 (calmodulin 3)
- DPP6 (dipeptidyl peptidase like 6)
- DSG2 (desmoglein 2)
- HCN4 (hyperpolarization activated cyclic nucleotide gated potassium channel 4)
- KCNE5 (potassium voltage-gated channel subfamily E regulatory subunit 5)
- KCNQ1 (potassium voltage-gated channel subfamily Q member 1)
- PHF12 (PHD finger protein 12)
- PICALM (phosphatidylinositol binding clathrin assembly protein)
- PKP2 (plakophilin 2)
- RANGRF (RAN guanine nucleotide release factor)
- RYR2 (ryanodine receptor 2)
- SCN3B (sodium voltage-gated channel beta subunit 3)
- SCN5A (sodium voltage-gated channel alpha subunit 5)
- SNAP91 (synaptosome associated protein 91)

Gene set: Paroxysmal Familial Ventricular Fibrillation
Link: https://www.disgenet.org/browser/0/1/0/C0340493
